Organism: Mus musculus
Source: Gene Ontology annotations
Aspect: cellular component
Evidence codes: IBA biological aspect of ancestor; IEA electronic annotation; IPI physical interaction; ISO sequence orthology

Genes annotated directly (2):
- Nsfl1c (NSFL1 (p97) cofactor (p47)): part of, IPI PMID:14988733; IBA; ISO; IEA
- Vcp (valosin containing protein): part of, IPI with UniProtKB:O35987 PMID:10811609; IPI with UniProtKB:O35987 PMID:12847084; IPI PMID:14988733; ISO; 1 more

GO term: VCP-NSFL1C complex
A protein complex between the ATPase VCP (p97) and its cofactor p47 (NSFL1C). In human, the protein complex consists of one homotrimer of NSFL1C/p47 per homohexamer of VCP/p97.
Identifier: GO:1990730
Synonyms: p97-p47 complex
Parent terms: is a protein-containing complex; part of cytoplasm
